very long-chain fatty acid biosynthetic process (GO:0042761)
Caenorhabditis elegans, WormEnrichr library GO Biological Process GeneRIF

Set type: genes linked to the term through PubMed papers that mention both

Genes (9):
- elo-2 (Long chain fatty acid elongase 2)
- elo-5 (Long chain fatty acid elongase 5)
- elo-6 (Long chain fatty acid elongase 6)
- let-767 (Very-long-chain 3-oxooacyl-coA reductase let-767)
- ndg-4 (Nose resistant-to-fluoxetine protein N-terminal domain-containing protein)
- nhr-25 (Nuclear hormone receptor family member nhr-25)
- pept-1 (Peptide transporter family 1)
- sbp-1 (Processed sterol regulatory element binding protein sbp-1)
- tmem-135 (Transmembrane protein 135 homolog)
